Gene set: PMC4496176-oncotarget-06-8687-s002.xls-breast down-regulated-Unnamed 141
Species: Homo sapiens
Database: Enrichr library Rummagene signatures
Study: PMC4496176
Set type: gene sets mined from supplementary tables of open-access papers
Resource: https://rummagene.com/

Labelled down (75):
TNF, CD40, HLA-DRB4, H2AC4, C1QC, HLA-DRB3, C8G, ACTN4, H2AC19, HLA-DQA2, MACROH2A2, SNRPD1, H2AZ1, HLA-DRB5, IFNG, C6, CTSG, H2BC5, C1S, H2BW1, FCGR3B, H2BC11, TRIM21, H3C14, FCGR2A,
ACTN1, H2BC1, FCGR2C, C8A, H2AC7, CD86, C1R, ACTN2, HLA-DMA, CD28, H2AZ2, FCGR1A, C1QA, C1QB, SNRPB, ELANE, HLA-DMB, HLA-DRB1, C8B, H3C2, MACROH2A1, C5, FCGR3A, H2AC8, H2AC25,
FCGR1BP, SNRPD3, GRIN2A, H3C13, H2AJ, C2, C7, GRIN2B, C9, HLA-DOA, RO60, H2AC18, H2AX, CD40LG, HLA-DOB, H2BC13, HLA-DQA1, ACTN3, IL10, C3, FCGR2B, H3C15, SSB, CD80, HLA-DRA
